# HOXB4 (homeobox B4)

Organism: Homo sapiens
Source: ChEA3 tissue library, brain
Content: genes co-expressed with the factor in samples of this tissue

Co-expressed genes (300):
HOXB3, IGDCC3, CRABP2, RPS13, HOXB2, IRX3, HOXC4, RPS2, CTB-63M22.1, AC016739.2, RPS21, RPL28, ACKR3, RPL10A, RPL11, RGMA, RPS24, RPL32, HES5, NOP53, POU3F2, RPL36, RPL24, SOX3, RPL13,
RPL35, ZNF90, RPL22, RPS16, HOXD3, IGF2BP1, RPL12, RPS25, RPL23, RPS17, RPL7A, RPSA, AC018738.2, RP11-621K7.1, HOXA3, RP11-36C20.1, RPS20, RPL38, RPL13A, RPS29, PCDH8, RPL35A, RPL37, RPS28, AC010970.2,
RPL27, NACA, FAM110A, RPL17, RP11-864N7.2, H3-3A, RPL31, RPL18, RANBP1, AC090498.1, RPLP0P2, IRX5, RP11-452G18.2, RPLP2, DTX4, RPL6, RPS10, FAU, RPS5, CTD-2287O16.1, PCBP2, HIC2, RPS8, RPL19, AC006386.1,
AC012005.1, RPL36A-HNRNPH2, RPL26, BTF3, PDPN, HNRNPM, RPL37A, RPL17-C18orf32, SMARCD1, TMA7, PRDM13, YBX1, EIF3F, STAB1, TSPAN18, RPL30, NACA4P, RP11-254G11.1, FBL, RPS12, IGKV2-29, PABPC1, LRRC75A, DEFA9P, RPS23,
RPS27, RPL23A, RANP9, ANP32B, MIDN, RPS19, RACK1, RPL36A, RPS28P7, RPS26, RP11-476J6.1, CENPV, OR52Y1P, RP11-393K12.4, MTND4LP21, RPL18A, RP11-643A5.1, RP11-314A20.1, OR56A7P, OR51F1, AC000089.3, RP11-234P3.2, SNRPCP18, EEF1A1P40, GU182343.7,
AC006022.4, FTLP18, RPL34P29, LCE2D, AP000362.1, UBA52, TRIM60P15, CYB5AP5, CYP2A7P1, FCF1P9, RP11-338I24.1, RP11-541H12.1, RP3-354N19.1, RP11-138A23.1, KRTAP12-4, HIGD1AP4, RP11-8L8.1, RP11-475C16.1, BRD4, MTATP6P30, RPL3P4, RPS2P25, KRTAP23-1, RP11-499P1.1, MTCYBP8,
HSPE1P24, CYP46A4P, CRYGGP, CSTP2, RP11-536C10.21, RP11-374I15.1, RP1-202I21.3, RP11-723C11.2, RP1-232L24.5, AC226150.3, SNRPGP19, MTND4LP26, RP11-170L3.2, MTND3P20, WI2-88277B6.1, UGT1A13P, RP5-905H7.4, RP11-775E10.1, RP11-292K15.1, AC012306.2, CTD-2206N4.1, RP11-213L8.1, RP11-265D20.1, RP11-691N7.6, CYP2C60P,
RP11-22K10.1, RP11-790I12.3, MTND5P34, RARRES2P7, MPTX1, RP1-93L7.4, RPS14P7, CTD-2278B20.1, RPL7AP13, MREGP1, RP11-382A18.3, CTD-2151L9.2, IGKV2OR2-10, GNG5P1, CHEK2P5, FAM166AP10, GS1-115M3.4, RP11-395I6.1, S100A7P3, IGHV3OR16-16, RP1-232L22__A.1, RP11-140C18.2, ELOCP30, RP11-564C4.4, DEFB110,
RP11-344N17.2, RP11-647P12.2, MACROH2A2, RP11-710N8.3, RP11-225B17.1, AC009237.4, IGKV2D-18, MTND4LP12, KRTAP10-8, IGHV3-71, OR5H4P, RP11-108F14.1, BUB1P1, RP11-344G13.2, RP11-472F21.1, NPAP1P7, RP11-63N3.2, MTCO2P24, RP11-379P1.4, GU182351.11, AC010184.1, RP11-344N17.15, XGY1, XXBAC-BPG16N22.5, CTC-369M3.1,
HOXB1, OR4A17P, AC017019.1, RP11-93O14.1, RPL12P46, RP11-160C18.4, OR1M4P, AC006445.1, OR7H2P, AC074033.1, RP11-232A1.2, AP000244.11, CYP4A43P, RP11-475F14.1, IGLVVI-22-1, RP11-317O24.3, RP11-598F17.2, RP11-541G7.4, PGBD4P6, TRAV31, HPRT1P1, KRTAP13-3, LL22NC03-84E4.11, PRELID3BP2, CTD-2331H12.9,
USP9YP15, SLC25A47P1, PLCE1P1, RP11-111E14.2, CTD-3216D2.4, AC015818.6, IGHV3OR16-6, RP11-587P21.1, MTND1P30, TRAJ59, RP4-655L22.5, OR10U1P, RP11-38O23.7, RP5-891H21.1, RP11-552E4.4, CTD-2054H24.1, GU182352.4, IGKV2-36, RFPL4AP5, TSPY18P, TSPY19P, AC005042.1, AC006499.9, AC008622.1, AC010518.2,
AC011380.1, AC012363.1, AC016734.1, AC022210.1, AC026449.1, AC055866.1, AC063956.1, AC063956.2, AC069499.1, AC073130.2, AC098784.1, AC104581.1, AC105009.1, AL135842.1, AL138751.1, AL158839.1, AL162426.1, AL356135.1, AP001888.1, CH17-184J24.5, CR759815.1, CR847794.1, CT476828.15, CT476828.7, CT476828.8
